Regulator: SATB1 (SATB homeobox 1)
Organism: Homo sapiens
Source: RegNetwork

Targets (26):
IL2, SPI1, SMARCA5, UBE2I, POLR2J, CUX1, MKI67, IL5, CHD3, KAT2B, CD8B, BCL2, BAZ1A, CASP6, SPARC, HBE1, CYBB, MTA2, GATA3, EP300, CDK4, HDAC1, CR2, SATB1, IL2RA,
IL4
